Proliferative cell, Undefined, Undefined
Mus musculus, CellMarker 2.0

Papers: Cross-tissue organization of the fibroblast lineage. Nature 2021 (PMID 33981032)
Tissue: Undefined
Condition: Undefined

Marker genes (2):
- Top2a (topoisomerase (DNA) II alpha): experiment (PMID 33981032)
- Mki67 (antigen identified by monoclonal antibody Ki 67): experiment (PMID 33981032)
